Organism: Mus musculus
Source: Alliance of Genome Resources curated wild-type expression
Aspect: anatomical structure

Genes expressed here (34):
- Robo3 (roundabout guidance receptor 3): (TS23, RNA in situ) PMID:21267068
- Dcc (DCC netrin 1 receptor): (TS23, RNA in situ) PMID:21267068
- Trmt10c (tRNA methyltransferase 10C, mitochondrial RNase P subunit): (TS23, RNA in situ) PMID:21267068
- Mdga1 (MAM domain containing glycosylphosphatidylinositol anchor 1): (TS23, RNA in situ) PMID:21267068
- Neurod1 (neurogenic differentiation 1): (TS23, RNA in situ) PMID:21267068
- Barhl1 (BarH like homeobox 1): (TS23, RNA in situ) PMID:21267068
- Trps1 (transcriptional repressor GATA binding 1): (TS23, RNA in situ) PMID:21267068
- Scrn1 (secernin 1): (TS23, RNA in situ) PMID:21267068
- Adcyap1 (adenylate cyclase activating polypeptide 1): (TS23, RNA in situ) PMID:21267068
- Dync1i1 (dynein cytoplasmic 1 intermediate chain 1): (TS23, RNA in situ) PMID:21267068
- Lzts1 (leucine zipper, putative tumor suppressor 1): (TS23, RNA in situ) PMID:21267068
- Susd2 (sushi domain containing 2): (TS23, RNA in situ) PMID:21267068
- Garnl3 (GTPase activating RANGAP domain-like 3): (TS23, RNA in situ) PMID:21267068
- Itch (itchy, E3 ubiquitin protein ligase): (TS23, RNA in situ) PMID:21267068
- Dlg2 (discs large MAGUK scaffold protein 2): (TS23, RNA in situ) PMID:21267068
- Mir466g (microRNA 466g): (TS23, RNA in situ) PMID:21267068
- Lypd1 (Ly6/Plaur domain containing 1): (TS23, RNA in situ) PMID:21267068
- Tcerg1l (transcription elongation regulator 1-like): (TS23, RNA in situ) PMID:21267068
- Atp1b1 (ATPase, Na+/K+ transporting, beta 1 polypeptide): (TS23, RNA in situ) PMID:21267068
- Mtus2 (microtubule associated tumor suppressor candidate 2): (TS23, RNA in situ) PMID:21267068
- Gchfr (GTP cyclohydrolase I feedback regulator): (TS23, RNA in situ) PMID:21267068
- Oprl1 (opioid receptor-like 1): (TS23, RNA in situ) PMID:21267068
- Washc5 (WASH complex subunit 5): (TS23, RNA in situ) PMID:21267068
- Cplx1 (complexin 1): (TS23, RNA in situ) PMID:21267068
- Lrrn3 (leucine rich repeat protein 3, neuronal): (TS23, RNA in situ) PMID:21267068
- Ndnf (neuron-derived neurotrophic factor): (TS23, RNA in situ) PMID:21267068
- Alk (anaplastic lymphoma kinase): (TS22, immunohistochemistry) PMID:16458083
- Dennd6b (DENN domain containing 6B): (TS23, RNA in situ) PMID:21267068
- Dnajc6 (DnaJ heat shock protein family (Hsp40) member C6): (TS23, RNA in situ) PMID:21267068
- Chd7 (chromodomain helicase DNA binding protein 7): (TS23, RNA in situ) PMID:21267068
- Rad51 (RAD51 recombinase): (TS23, RNA in situ) PMID:21267068
- Mir678 (microRNA 678): (TS23, RNA in situ) PMID:21267068
- Emp2 (epithelial membrane protein 2): (TS23, RNA in situ) PMID:21267068
- Pcdh1 (protocadherin 1): (TS21, RNA in situ) PMID:18729229

Structure: medulla oblongata basal plate marginal layer
Identifier: EMAPA:17559
Parent terms: part of medulla oblongata basal plate
